U3 small nucleolar ribonucleoprotein
Homo sapiens, HGNC gene groups

Identifier: HGNC group 1485
Parent terms: subgroup of SSU processome

Members (5):
SNU13, NOP58, NOP56, RRP9, FBL
